Organism: Rattus norvegicus
Source: Rat Genome Database disease ontology annotations
Evidence codes: ISO sequence orthology

Genes annotated directly (5):
- Ar (androgen receptor): ISO from CTD PMID:1303262 | disease progression, ISO PMID:14555518
- Brca2 (BRCA2, DNA repair associated): susceptibility, ISO PMID:18042939
- Chek2 (checkpoint kinase 2): ISO from CTD PMID:11967536
- Rad51b (RAD51 paralog B): ISO from CTD PMID:23001122
- Tox3 (TOX high mobility group box family member 3): ISO from CTD PMID:23001122

Further genes annotated to more specific terms (1):
- Palb2 (partner and localizer of BRCA2)

Disease: Male Breast Neoplasms
Any neoplasms of the male breast. These occur infrequently in males in developed countries, the incidence being about 1% of that in females.
Identifier: DOID:9000357
Synonyms: Male Breast Neoplasm; Male Breast Tumor; Male Breast Tumors; neoplasm of male breast
Parent terms: is a Breast Neoplasms
Child terms with annotated genes: male breast cancer (2)
